GO term: prolactin secretion
Species: Rattus norvegicus
Database: Gene Ontology annotations
Description: The regulated release of prolactin, a peptide hormone that stimulates lactation, from secretory granules in the anterior pituitary.
Identifier: GO:0070459
Parent terms: is a protein secretion; is a peptide hormone secretion
Aspect: biological process
Evidence codes: IMP mutant phenotype; ISO sequence orthology; ISS sequence or structural similarity

Genes annotated directly (4):
- Anxa1 (annexin A1): involved in, IMP PMID:10830310
- Ube2q1 (ubiquitin conjugating enzyme E2 Q1): acts upstream of or within, ISO
- Tacr2 (tachykinin receptor 2): involved in, IMP PMID:9376629
- Vip (vasoactive intestinal peptide): involved in, ISS
